RISC complex
Xenopus tropicalis, Gene Ontology annotations

A ribonucleoprotein complex that contains members of the Argonaute family of proteins, small interfering RNAs (siRNAs) or microRNAs (miRNAs), and miRNA or siRNA-complementary mRNAs, in addition to a number of accessory factors. The RISC complex is involved in posttranscriptional repression of gene expression through downregulation of translation or induction of mRNA degradation.

Identifier: GO:0016442
Synonyms: RNA-induced silencing complex
Parent terms: is a RNAi effector complex
Aspect: cellular component
Evidence codes: IBA biological aspect of ancestor; IEA electronic annotation; ISS sequence or structural similarity

Genes annotated directly (8):
- ago4 (argonaute 4, RISC catalytic component): part of, IEA; IBA
- blvrb (biliverdin reductase B): part of, IBA
- ago1 (argonaute 1, RISC catalytic component): part of, IEA
- ago3 (argonaute 3, RISC catalytic component): part of, IEA; IBA
- prkra (protein activator of interferon induced protein kinase EIF2AK2): part of, IBA
- dicer1 (dicer 1, ribonuclease III): part of, ISS
- tarbp2 (TARBP2 subunit of RISC loading complex): part of, ISS; IEA
- ago2 (argonaute 2, RISC catalytic component): part of, IEA; ISS; IBA
